# regulation of binding

Organism: Mus musculus
Source: miEAA, miRPathDB GO Biological process mature

microRNAs (3):
mmu-miR-142a-5p, mmu-miR-1948-3p, mmu-miR-2861
